ATP metabolic process (GO:0046034)
Caenorhabditis elegans, WormEnrichr library GO Biological Process GeneRIF Predicted zscore

Set type: genes predicted for the term from their co-expression with genes already linked to it

Genes (200):
unc-68, C09F9.2, pqn-41, bug-1, aex-3, ptrn-1, zfp-1, C36B1.9, egl-2, gap-1, ptp-3, unc-31, mrp-2, sdc-3, vab-10, che-3, T23F2.2, cst-2, sma-1, F28C1.3, F32B5.7, jac-1, lin-2, rbc-1, unc-83,
unc-44, F13D2.1, Y64G10A.7, fbn-1, epi-1, vav-1, sax-7, shn-1, sca-1, uggt-1, egl-15, set-16, rig-4, ace-2, T28C6.7, mrp-1, cdh-1, hecd-1, slo-1, pqn-80, htt-1, dpy-22, ZC506.1, mgl-2, dys-1,
egl-8, ncx-3, epg-5, mpz-1, gon-2, gei-8, vps-50, dip-2, unc-2, vps-11, let-765, unc-103, tbc-11, F54B3.1, dpy-21, unc-16, unc-70, AC8.3, grk-2, unc-13, T24B8.7, pac-1, kcc-2, ncx-2, nlr-1,
sup-37, pld-1, gbb-1, klp-4, unc-10, tmc-1, let-363, C06B8.7, pezo-1, nhr-119, mtm-5, pat-3, frm-1, mig-38, rpm-1, unc-26, daf-15, tol-1, dre-1, F39C12.1, rbc-2, camt-1, ZC190.4, pxn-2, qui-1,
lin-14, dnbp-1, hgap-2, tom-1, igdb-2, fasn-1, pan-1, clc-8, C14B9.2, dep-1, unc-79, K09F5.6, ten-1, sma-9, nsy-1, sax-3, snx-13, daf-2, F59E12.6, ppk-3, apa-2, frm-3, let-526, lam-1, lrk-1,
sor-1, cfi-1, prp-8, chd-3, pitp-1, dig-1, tank-1, syd-2, tub-2, ssl-1, pry-1, gon-1, plc-1, afd-1, baz-2, AC8.10, mrck-1, frm-7, jph-1, tag-151, lam-2, zoo-1, chd-7, K05F1.6, elks-1,
M02E1.1, unc-33, frl-1, vps-13D, unc-104, arrd-25, spc-1, ubr-4, magi-1, plx-1, grk-1, frm-5.1, lrp-2, hda-4, daf-8, igcm-1, myrf-2, attf-4, mca-3, pek-1, bam-2, lst-6, wdfy-3, lin-59, acy-3,
pkn-1, F46H5.4, ebax-1, cls-3, unc-82, lrp-1, twk-2, egl-19, unc-80, let-805, dgk-1, cbp-1, fln-2, daf-1, egl-10, Y32H12A.8, din-1, cdh-4, tftc-1, lin-17, unc-73, sel-2, R04E5.8, trr-1, gck-4
